GO term: RNA polymerase II transcription regulatory region sequence-specific DNA binding
Species: Candida parapsilosis CDC317
Database: Gene Ontology annotations
Description: Binding to a specific sequence of DNA that is part of a regulatory region that controls the transcription of a gene or cistron by RNA polymerase II.
Identifier: GO:0000977
Parent terms: is a transcription cis-regulatory region binding
Child terms with annotated genes: RNA polymerase II cis-regulatory region sequence-specific DNA binding (4)
Aspect: molecular function
Evidence codes: IEA electronic annotation

Genes annotated directly (1):
- CPAR2_404980 (uncharacterized protein): enables, IEA

Further genes annotated to more specific terms (4):
- SKN7 (kinase-regulated stress-responsive transcription factor)
- CAP1 (DNA-binding transcription factor)
- SWI6 (transcriptional regulator)
- SWI4 (SBF complex DNA-binding subunit)
